ZSWIM8 (Homo sapiens): relations recorded in MSigDB transcription factor motif sets

ZSWIM8 has its expression controlled by ATF3; ELK1; ETS1; FOXA1; GATA1; HAND1; HNF4A; MTF1; NF1; NFE2L1; PITX2; REPIN1; SMAD1; SP1; STAT3; TCF12; TFAP4; TFCP2; ZEB1; ZIC3.